Organism: Mus musculus
Source: Enrichr library KOMP2 Mouse Phenotypes 2022
Set type: genes associated with a phenotype
Resource: https://www.mousephenotype.org/

Genes (9):
Cdh26, Gpsm1, Mpig6b, Nmral1, Parp12, Pfn4, Taar6, Thpo, Trappc2

Gene list: Decreased Bronchoconstrictive Response (MP:0012125)
